# Signaling by Rho GTPases

Organism: Homo sapiens
Source: miEAA, miRPathDB Reactome mature

microRNAs (72):
hsa-miR-133a-5p, hsa-miR-885-5p, hsa-miR-31-5p, hsa-miR-760, hsa-miR-99a-3p, hsa-miR-1910-5p, hsa-miR-4766-5p, hsa-miR-215-5p, hsa-miR-6766-5p, hsa-miR-34a-5p, hsa-miR-22-3p, hsa-miR-4999-5p, hsa-miR-4632-3p, hsa-miR-20a-5p, hsa-miR-429, hsa-miR-4661-3p, hsa-miR-216b-5p, hsa-miR-3940-5p, hsa-miR-6756-5p, hsa-miR-6745, hsa-miR-4483, hsa-miR-3917, hsa-miR-200c-3p, hsa-miR-221-3p, hsa-miR-524-3p,
hsa-miR-192-5p, hsa-miR-6787-5p, hsa-miR-1276, hsa-miR-100-5p, hsa-miR-146a-3p, hsa-miR-1908-5p, hsa-miR-96-3p, hsa-miR-92a-1-5p, hsa-miR-30c-5p, hsa-miR-16-5p, hsa-miR-200b-3p, hsa-miR-544a, hsa-miR-4507, hsa-miR-6839-3p, hsa-miR-1293, hsa-miR-99b-3p, hsa-miR-6822-3p, hsa-miR-3127-5p, hsa-miR-33b-5p, hsa-miR-92b-5p, hsa-miR-4718, hsa-miR-4276, hsa-miR-200a-3p, hsa-miR-425-3p, hsa-miR-6786-3p,
hsa-miR-6505-5p, hsa-miR-3936, hsa-miR-6802-5p, hsa-miR-633, hsa-miR-149-5p, hsa-miR-138-5p, hsa-miR-744-5p, hsa-miR-663a, hsa-miR-8057, hsa-miR-1178-3p, hsa-miR-378a-3p, hsa-miR-6822-5p, hsa-miR-125a-5p, hsa-miR-525-3p, hsa-miR-185-5p, hsa-miR-363-5p, hsa-miR-6750-5p, hsa-miR-223-3p, hsa-miR-5693, hsa-miR-193b-3p, hsa-miR-652-3p, hsa-miR-6778-5p
